Gene list: PMC7930333-Table 1.XLSX-Exp 1-2 Up-Regulated genes-Unnamed 22
Species: Homo sapiens
Database: Enrichr library Rummagene signatures
Study: PMC7930333
Set type: gene sets mined from supplementary tables of open-access papers
Resource: https://rummagene.com/

Labelled up (180):
HMCN1, SFRP2, SLIT3, IFIT1, ABHD4, CD36, DHRS3, IFI27L1, MX2, MAMDC2, COL12A1, CDH10, TPD52L1, PLSCR4, CEMIP, RARRES2, LIMCH1, SLC22A15, WNT5A, JAM2, ITGA11, CDKN2A, SERAC1, FUCA1, PCK2,
GRAMD2B, BEX4, TRIB3, MME, B3GALT2, AQP1, LUM, MX1, TLCD2, LMCD1, ECM2, LOXL4, MKX, THBS2, ABCA8, SESN2, MEST, PODNL1, SLC7A11, CPE, ASS1, COL15A1, TXNIP, LRRN3, NCOA7,
CNN1, VGLL3, MFAP5, PNRC1, FAM13C, GPC4, EFHD1, C3, ZMAT3, CCL2, DTX4, DRAM1, CEBPD, CLIC3, APOD, GABARAPL1, LACC1, GASK1B, ALPK2, ITGBL1, GLS, MGARP, AK4P3, COL8A2, IL6,
NNMT, FAM20A, HSPB3, TNFSF4, AK4, FBXO32, PPL, RGCC, ADAMTS5, IFI27, TM4SF20, COL4A1, RDH10, FIBIN, FNDC1, EFEMP1, STAT4, DKK2, ABCA1, SYNPO2, NUAK1, CLCA2, PLCB4, SELENOP, ROR1,
PGRMC2, AMIGO2, DAAM2, CYP1B1, CSTA, EPAS1, TNS3, PRSS23, IGFBP3, ARRDC4, RHOBTB1, CHAC1, PAPPA, SPATA18, SLC46A3, IL20RB, CDKN2B, STMN2, COL11A1, HAPLN1, HSPA4L, IFI27L2, LRIG3, TMEM119, PTX3,
ASPN, STC2, ABCA5, GABARAPL3, FBN2, GATA6, SERTAD4, USP53, DDIT3, FTH1, CCN4, STAC, INTU, NUPR1, STAT1, CH25H, CDKN1A, NATD1, LURAP1L, H2BC5, DPP4, ADM, IGDCC4, DDIT4, BRINP1,
GDF15, CCPG1, ACKR3, PDPN, CEACAM21, PPP1R14A, LRRN4CL, TUFT1, VDR, PRSS12, TSC22D3, EGR2, DEPTOR, KRT7, RASSF2, ACTA2, ANGPT1, SGCD, TNFRSF11B, CAVIN2, SULF2, COL8A1, THBS3, IFIT1B, SLC40A1,
RCAN2, ACVR2A, HHAT, ADGRD1, PODN
